Cell type: Goblet cell, Large intestine
Species: Homo sapiens
Database: CellMarker 2.0
Cell Ontology: CL:0000160
Papers: Tracing the temporal-spatial transcriptome landscapes of the human fetal digestive tract using single-cell RNA-sequencing. Nature cell biology 2018 (PMID 29802404)
Tissue: Large intestine
Condition: normal

Marker genes (41):
- ANO7 (anoctamin 7): single-cell sequencing (PMID 29802404)
- ATP2C2 (ATPase secretory pathway Ca2+ transporting 2): single-cell sequencing (PMID 29802404)
- B3GNT6 (UDP-GlcNAc:betaGal beta-1,3-N-acetylglucosaminyltransferase 6): single-cell sequencing (PMID 29802404)
- BCAS1 (brain enriched myelin associated protein 1): single-cell sequencing (PMID 29802404)
- CAPN8 (calpain 8): single-cell sequencing (PMID 29802404)
- CEACAM5 (CEA cell adhesion molecule 5): single-cell sequencing (PMID 29802404)
- CEACAM6 (CEA cell adhesion molecule 6): single-cell sequencing (PMID 29802404)
- CHGA (chromogranin A): single-cell sequencing (PMID 29802404)
- CLDN8 (claudin 8): single-cell sequencing (PMID 29802404)
- DHRS9 (dehydrogenase/reductase 9): single-cell sequencing (PMID 29802404)
- ENTPD8 (ectonucleoside triphosphate diphosphohydrolase 8): single-cell sequencing (PMID 29802404)
- ERN2 (endoplasmic reticulum to nucleus signaling 2): single-cell sequencing (PMID 29802404)
- FAM110C (family with sequence similarity 110 member C): single-cell sequencing (PMID 29802404)
- FER1L6 (fer-1 like family member 6): single-cell sequencing (PMID 29802404)
- GALNT3 (polypeptide N-acetylgalactosaminyltransferase 3): single-cell sequencing (PMID 29802404)
- GPA33 (glycoprotein A33): single-cell sequencing (PMID 29802404)
- HLA-F (major histocompatibility complex, class I, F): single-cell sequencing (PMID 29802404)
- IFI27 (interferon alpha inducible protein 27): single-cell sequencing (PMID 29802404)
- LGALS9C (galectin 9C): single-cell sequencing (PMID 29802404)
- MAP7 (microtubule associated protein 7): single-cell sequencing (PMID 29802404)
- MLPH (melanophilin): single-cell sequencing (PMID 29802404)
- MUC4 (mucin 4, cell surface associated): single-cell sequencing (PMID 29802404)
- MUC5B (mucin 5B, oligomeric mucus/gel-forming): single-cell sequencing (PMID 29802404)
- OSBPL7 (oxysterol binding protein like 7): single-cell sequencing (PMID 29802404)
- PLCD1 (phospholipase C delta 1): single-cell sequencing (PMID 29802404)
- PLEKHA6 (pleckstrin homology domain containing A6): single-cell sequencing (PMID 29802404)
- PTPRN2 (protein tyrosine phosphatase receptor type N2): single-cell sequencing (PMID 29802404)
- RASEF (RAS and EF-hand domain containing): single-cell sequencing (PMID 29802404)
- SBNO1 (strawberry notch homolog 1): single-cell sequencing (PMID 29802404)
- SCNN1A (sodium channel epithelial 1 subunit alpha): single-cell sequencing (PMID 29802404)
- SLC17A5 (solute carrier family 17 member 5): single-cell sequencing (PMID 29802404)
- SLC37A1 (solute carrier family 37 member 1): single-cell sequencing (PMID 29802404)
- SORL1 (sortilin related receptor 1): single-cell sequencing (PMID 29802404)
- SPDEF (SAM pointed domain containing ETS transcription factor): single-cell sequencing (PMID 29802404)
- STXBP5-AS1 (STXBP5 antisense RNA 1): single-cell sequencing (PMID 29802404)
- SYT7 (synaptotagmin 7): single-cell sequencing (PMID 29802404)
- SYTL2 (synaptotagmin like 2): single-cell sequencing (PMID 29802404)
- TSPAN1 (tetraspanin 1): single-cell sequencing (PMID 29802404)
- UGT2B7 (UDP glucuronosyltransferase family 2 member B7): single-cell sequencing (PMID 29802404)
- ZG16 (zymogen granule protein 16): single-cell sequencing (PMID 29802404)
- ZMYND8 (zinc finger MYND-type containing 8): single-cell sequencing (PMID 29802404)
